Organism: Homo sapiens
Source: ChEA3 tissue library, endocrine glands
Content: genes co-expressed with the factor in samples of this tissue

Co-expressed genes (300):
ABCB1, CALR4P, LY6D, RP11-386I14.2, PHYHIP, AC000041.10, HAO2, CYP11B2, HOXC10, HSD3BP2, NTSR2, NEUROG3, EPHX1, SLC6A2, HSD3B2, SORCS3, NGB, QPCT, FAM25A, FNDC9, GKN1, ALPL, PNMT, RAET1G, KLF14,
AKR1B1, CHGB, BCL2L10, HEYL, ALKAL2, SEZ6L, CALY, SLC47A1, ABCB4, MRAP2, FAM163B, LSP1, INSM1, ST8SIA3, SST, REG3G, MTCO1P39, NEUROD4, FABP6, DBH, VTN, RP11-3B12.4, TEX26, STARD10, KCNN2,
WNT6, CAMK1, CEACAM16, RP11-727A23.8, SHISA8, HMGB3P10, FAM43B, ST3GAL4, PPP1R17, C1RL, SDC3, KCNK3, MYO7A, HSD3BP1, PPP1R1B, SEMA3B, RP11-346J10.2, PLXNB3, LRRTM3, RIT2, NKAIN1, PNLIP, FADS2, RGN, SLC18A1,
CTD-2104P17.1, CSDC2, DGKK, HOXA10, RIPPLY1, HSPB6, ZNF275, ALAD, CACNG3, RUNDC3B, FEV, NSG2, ADGRA1, PPFIA2, AADAC, MOXD1, KCNQ1, CYP11B1, SREBF1, TRIM54, CES5A, VAT1L, PENK, CHRNA3, LRRC32,
GRID2, SLC38A11, DNER, SEPTIN4, RP11-295K3.1, APOE, KRT9, SFRP5, NEFM, CLVS2, HOXB6, NPTX2, HSD3B1, ADRA2B, CPLX3, RP11-411G2.1, IFITM10, ALAS1, RP1-20N18.4, HAND1, NCBP2L, EMILIN1, SCD5, SCGB1D2, KRT19P4,
DEXI, AC005077.5, KCNJ5, UBE2Q2P11, POM121L4P, RP11-14N4.1, RP1-63P18.2, BABAM2, RPL21P54, ABCC3, ALDH3B1, ATP2B3, C11orf96, TCIRG1, SLC37A2, CACNA1E, PODXL2, AS3MT, COQ8A, AC009336.19, RP4-687K1.2, RPSAP22, PCNPP5, SPANXN2, PLEKHO1,
AL138706.1, HOXC5, STAR, NXPH1, PDE2A, CYP21A2, SHISA7, CNTN1, SLC51B, MYL9, ATP4A, CREBL2, MTCO3P35, MYZAP, SYNPO, PTGDS, NDRG2, MTRNR2L2, TPBGL, RP11-544H14.1, C1QTNF1, RGS5, CYP19A1, TGFB3, MTND2P30,
PCOLCE, PON1, NR5A1, TPD52L1, GIPC3, C2CD2, RP11-60C6.8, SLC23A2, FCN3, AC013286.1, RPE65, RAPGEF4, QRFPR, GNG8, C3, NPR1, CYB561A3, AOX1, SLC46A1, ADAMTSL2, PLPP1, PHOX2A, AC068724.1, CELA1, RP11-485B17.10,
C11orf86, GML, CRP, KNCN, KCNK9, RP11-11M20.2, MGST1, REG1B, NR2F1, NPBWR2, JAZF1, APCS, H3P26, STEAP4, TNS2, PGR, CYB5B, SLC16A9, ZNF219, SLC10A4, CYP17A1, RP11-1113L8.2, RP11-1281K21.9, DDR2, PSAT1P2,
ZNF444P1, FBLN5, WHRN, ADGRV1, MVP, RNASE3, DPPA5P1, SPATA12, KCNJ8, MS4A8, ALLC, GNG3, SEMA6A, PCDHB4, PEBP1, GOLM1, PDE4DIPP1, PALMD, KCNJ9, CRNN, RP11-788M5.3, TH, LKAAEAR1, PAK5, PHOX2B,
SAA1, REN, APCDD1, AC090283.3, PFDN6, COL6A4P1, PPP1R35, HTR2B, RP11-529J17.1, FMO1, HAND2, AP2A1, LAMC3, RPL23AP90, ALDH3A2, SLC1A4, ALDH2, NFASC, RP11-34H11.6, CHRD, CAPN9, SUGCT, PPP1R11P2, AC073072.1, TAFA1,
DLX1, VSTM2A, SSTR3, PDZRN3, SKAP1, PPEF1, MGP, SERPINA5, USP35, AEBP1, MUC13, RNF152P1, TOMM20P1, SCGB3A1, SYT6, CRYBA2, CBLN4, CDCA4P4, DMRTC2, ANTXR1, HEPH, CCDC177, RP11-864J10.2, FLOT1, RP11-447H19.4

Transcription factor: EVX1 (even-skipped homeobox 1)
